SB-271046
Homo sapiens, Probes & Drugs

Targets (32):
- ADRA1B (adrenoceptor alpha 1B): biochemical pActivity 5.7
- ADRA2A (adrenoceptor alpha 2A): biochemical pActivity 6.23
- ADRB1 (adrenoceptor beta 1): biochemical pActivity 5.35
- ADRB3 (adrenoceptor beta 3): biochemical pActivity 5.68
- CX3CR1 (C-X3-C motif chemokine receptor 1): cellular pActivity 5.42
- CYP1A2 (cytochrome P450 family 1 subfamily A member 2): biochemical pActivity 4.18
- CYP2C19 (cytochrome P450 family 2 subfamily C member 19): biochemical pActivity 4.58
- CYP2D6 (cytochrome P450 family 2 subfamily D member 6 (gene/pseudogene)): biochemical pActivity 4.5
- CYP3A4 (cytochrome P450 family 3 subfamily A member 4): biochemical pActivity 4.4
- DRD1 (dopamine receptor D1): biochemical pActivity 6.92
- DRD2 (dopamine receptor D2): biochemical pActivity 6.34; cellular pActivity 5.6
- DRD3 (dopamine receptor D3): biochemical pActivity 6.19; cellular pActivity 6.3
- DRD4 (dopamine receptor D4): biochemical pActivity 6.89
- FPR3 (formyl peptide receptor 3): cellular pActivity 5.37
- GPR183 (G protein-coupled receptor 183): cellular pActivity 5.2
- GPR65 (G protein-coupled receptor 65): cellular pActivity 5.39
- HTR1A (5-hydroxytryptamine receptor 1A): biochemical pActivity 6.47; cellular pActivity 6.4
- HTR1B (5-hydroxytryptamine receptor 1B): cellular pActivity 6.1
- HTR1D (5-hydroxytryptamine receptor 1D): biochemical pActivity 5.97; cellular pActivity 6.6
- HTR2A (5-hydroxytryptamine receptor 2A): biochemical pActivity 5.76
- HTR2B (5-hydroxytryptamine receptor 2B): biochemical pActivity 6.09
- HTR2C (5-hydroxytryptamine receptor 2C): biochemical pActivity 6.08; cellular pActivity 5.9
- HTR3A (5-hydroxytryptamine receptor 3A): biochemical pActivity 6.0
- HTR4 (5-hydroxytryptamine receptor 4): biochemical pActivity 5.4; cellular pActivity 5.4
- HTR5A (5-hydroxytryptamine receptor 5A): biochemical pActivity 5.72
- HTR6 (5-hydroxytryptamine receptor 6): antagonist; biochemical pActivity 8.9; cellular pActivity 8.89
- HTR7 (5-hydroxytryptamine receptor 7): biochemical pActivity 7.55; cellular pActivity 5.4
- OPRK1 (opioid receptor kappa 1): biochemical pActivity 6.05
- OPRM1 (opioid receptor mu 1): biochemical pActivity 5.45
- SIGMAR1 (sigma receptor chaperone 1): biochemical pActivity 6.22
- SLC6A2 (solute carrier family 6 member 2): biochemical pActivity 5.25
- TMEM97 (transmembrane protein 97): biochemical pActivity 6.18
